# Familial immunoglobulin A nephropathy

Organism: Homo sapiens
Source: DisGeNET, all sources
Class: Disease or Syndrome

Score below 0.1, mostly text-mined (7):
- IGHA1 (immunoglobulin heavy constant alpha 1)
- IL5RA (interleukin 5 receptor subunit alpha)
- MBL2 (mannose binding lectin 2)
- TNF (tumor necrosis factor)
- TNFRSF6B (TNF receptor superfamily member 6b)
- MBL3P (mannose-binding lectin family member 3, pseudogene)
- IGAN1 (IgA nephropathy)

UMLS: C2919502
